# GACCCCC

Organism: Gallus gallus
Source: miEAA, miRBase Seed family mature

microRNAs (2):
- gga-miR-12290-3p
- gga-miR-12257-3p
